Transcription factor: BARX2 (BARX homeobox 2)
Species: Homo sapiens
Database: ChEA3 tissue library, colon
Content: genes co-expressed with the factor in samples of this tissue

Co-expressed genes (300):
SDCBP2, PTPRH, CA4, LIPH, CLRN3, SLC44A4, CYSTM1, HHLA2, SERINC2, TTC22, B3GNT3, CLDN23, PPP1R14D, TMEM45B, HNF1B, AOC1, VILL, VDR, BTNL3, RIOK3, BTNL8, INAVA, ILDR1, OAS1, BCAS1,
FXYD3, MOGAT2, DOK4, FUT3, CCL15, PLAC8, RIPK3, CLCN2, CASP7, PRR15, TMEM54, BPNT1, HECTD3, APPL2, IL17RE, TINAG, MARVELD3, HSD17B2, CCDC68, MGLL, VSIG2, CES2, CLIC5, TDP2, ABHD3,
CNNM4, CDHR5, PGCKA1, MUC20, STYK1, GPA33, P2RX4, TSPAN3, LYPD8, ENTPD8, SLC67A1-AS, ABHD17C, GALE, PLEKHA7, IL22RA1, SGPP2, MISP, MGST3, SRI, VAMP8, FMO5, DHDDS, UGP2, RETSAT, CDKN2B,
TJP3, DQX1, MAPK3, CGN, PLA2G4F, TPMT, PKIB, COXFA4L3, TP53INP2, PIP5K1B, TMEM253, PTPRR, MOB3B, FA2H, CAPN5, TPD52, ANKS4B, B4GALT4, SCIN, USH1C, SCNN1A, MOGAT3, CLDN7, KLC4, SPATS2L,
STX19, GDPD3, RNASEL, ADTRP, TMEM144, TTC39A, DHRS9, RP11-77K12.7, GSDMB, CAMK2N1, TMEM53, TRIM14, CHST5, NAAA, CMBL, TMIGD1, MTMR11, TSPAN1, MACIR, CKMT1B, TAX1BP3, BCL2L15, RHBDL2, EPS8L3, RHOC,
KRT20, TMPRSS2, WASL, ETFDH, SLC67A1, PLGRKT, MVP, MON1B, PPFIBP2, SLC17A4, HRCT1, RBM47, SLC35C1, LRRC66, FUCA1, ETHE1, NR1I2, LRRC1, PTK6, CDC50B, KCNK1, MAPK13, PARM1, FUT2, LRRC19,
S100A10, TMPRSS4, SGK2, SACK1E, CKMT1A, GDPD2, AGPAT2, AHCYL2, ERBB3, TMEM37, CHMP4C, SLC25A20, FFAR4, PPARD, NAT2, STAP2, LPAR5, PDCD4, C6orf132, BCL2L14, CA2, SLC35D2, CPM, GSKIP, GIPC1,
C2CD2L, SLC46A3, MUC13, BICDL2, TMEM150B, PRSS8, GUCA2A, TRAF3IP2, TLR3, PAQR8, LDHD, TST, ZG16, HPGD, GGT6, C4orf33, ASL, SCAMP2, TMEM9B, MYORG, CACFD1, PPP1R11, CNPPD1, FUT6, GRTP1,
TMT1B, CORO2A, GOLM1, B4GALNT3, CTSA, TPRN, CD163L1, CA12, NHSL3, ACAA1, AKAP19, VAV3, PRR13, TMEM220, ST6GALNAC1, CYP4F12, CHP2, SLC25A43, TMCC3, PAFAH2, SCP2, ARHGEF35, CHP1, TNFRSF11A, HIGD1A,
SLC16A9, SLC44A3, ACY1, TMEM254, ENTPD5, MXI1, HEPACAM2, SULT1A1, TMC4, CLTB, ANO10, TMEM184A, LPCAT4, PLS1, GALNT12, CDHR2, HNF4A, MEP1A, TMEM127, CDH17, AKR1B10, RAB6D, MMP28, MYO15B, CANT1,
LGALS9C, NAT1, SMIM14, RETREG1, FBLIM1, NIPAL2, HDHD3, SLAMF6P1, CES3, SH3RF2, TMEM125, ERN2, AC009014.3, VIPR1, USP2, C1orf21, SELENOS, MLX, PLCD3, KLF5, LGALS9B, TSPAN15, OTOP2, IDH3A, C1orf226,
TOX3, PLCD1, SEMA4G, PITPNM3, FOXA3, SEMA6D, TMEM236, FHIP1B, TCEA3, KIF16B, TRIM31, SLC30A10, ABO, CREB3L1, FOXD2, PEX11A, RORC, LIMA1, BDH1, RAB25, MINDY1, B3GALT5, SLC9A1, SUCLG2, MB
